Organism: Homo sapiens
Source: Harmonizome dataset HMDB Metabolites of Enzymes
Set type: metabolite
Association: protein-metabolite associations by manual literature curation
Measurement: association by literature curation

Genes (34):
APOA1 APOA4 APOA5 APOB APOC3 APOE CD36 CEL CES1 CETP CPT1A CPT1B CPT2 DGAT1 DGAT2 LIPA LIPC LIPE LIPF LIPG LPL MGLL MOGAT1 MOGAT2 MOGAT3
MTTP P4HB PLB1 PNLIP PNLIPRP1 PNLIPRP2 PNPLA3 PNPLA4 SLC27A1

Gene list: TG(16:1(9Z)/18:2(9Z,12Z)/20:3(5Z,8Z,11Z))
Link: http://www.hmdb.ca/metabolites/HMDB48747
